# acetylcholine receptor activity

Organism: Homo sapiens
Source: Harmonizome dataset GO Molecular Function Annotations 2025
Set type: molecular function
Association: gene-molecular function associations from curated gene annotations
Measurement: association by literature curation

Combining with acetylcholine and transmitting the signal from one side of the membrane to the other to initiate a change in cell activity. (Gene Ontology, GO_0015464)

Genes (20):
- CHRNE (cholinergic receptor nicotinic epsilon subunit)
- CHRNB2 (cholinergic receptor nicotinic beta 2 subunit)
- CHRNB1 (cholinergic receptor nicotinic beta 1 subunit)
- CHRNB4 (cholinergic receptor nicotinic beta 4 subunit)
- CHRNA6 (cholinergic receptor nicotinic alpha 6 subunit)
- CHRM3 (cholinergic receptor muscarinic 3)
- CHRM5 (cholinergic receptor muscarinic 5)
- CHRND (cholinergic receptor nicotinic delta subunit)
- ANXA9 (annexin A9)
- CHRNA3 (cholinergic receptor nicotinic alpha 3 subunit)
- CHRNA2 (cholinergic receptor nicotinic alpha 2 subunit)
- CHRNB3 (cholinergic receptor nicotinic beta 3 subunit)
- CHRM2 (cholinergic receptor muscarinic 2)
- CHRNA1 (cholinergic receptor nicotinic alpha 1 subunit)
- CHRNG (cholinergic receptor nicotinic gamma subunit)
- CHRNA5 (cholinergic receptor nicotinic alpha 5 subunit)
- CHRNA4 (cholinergic receptor nicotinic alpha 4 subunit)
- CHRM4 (cholinergic receptor muscarinic 4)
- CHRFAM7A (CHRNA7 (exons 5-10) and FAM7A (exons A-E) fusion)
- CHRM1 (cholinergic receptor muscarinic 1)

Link: http://amigo.geneontology.org/amigo/term/GO:0015464
